ACECLIDINE
Homo sapiens, Probes & Drugs

Targets (5):
- CHRM1 (cholinergic receptor muscarinic 1): inhibitor; biochemical pActivity 6.27; cellular pActivity 5.35
- CHRM2 (cholinergic receptor muscarinic 2): inhibitor; biochemical pActivity 5.12
- CHRM3 (cholinergic receptor muscarinic 3): biochemical pActivity 6.29
- CHRM4 (cholinergic receptor muscarinic 4): biochemical pActivity 6.29
- CHRM5 (cholinergic receptor muscarinic 5): biochemical pActivity 6.29
